# T cell, Stomach, Gastric Cancer

Organism: Homo sapiens
Source: CellMarker 2.0
Tissue: Stomach
Condition: Gastric Cancer

Marker genes (25):
- CD3G (CD3 gamma subunit of T-cell receptor complex): experiment (PMID 31067475, 32060101, 34054812)
- CD96 (CD96 molecule): experiment (PMID 34054812)
- CD8A (CD8 subunit alpha): reported as CD8; experiment (PMID 30624548, 34421887)
- BCL11B (BCL11 transcription factor B): experiment (PMID 34054812)
- CCL5 (C-C motif chemokine ligand 5): experiment (PMID 34745098)
- ITM2A (integral membrane protein 2A): experiment (PMID 34054812)
- SKAP1 (src kinase associated phosphoprotein 1): experiment (PMID 34054812)
- FOXP3 (forkhead box P3): experiment (PMID 34421887)
- CD28 (CD28 molecule): experiment (PMID 34054812)
- CD3E (CD3 epsilon subunit of T-cell receptor complex): experiment (PMID 31067475, 32060101, 34054812)
- CD2 (CD2 molecule): experiment (PMID 31067475, 34054812, 34745098)
- GZMA (granzyme A): experiment (PMID 34745098)
- TRBC1 (T cell receptor beta constant 1): experiment (PMID 34054812)
- KLRB1 (killer cell lectin like receptor B1): experiment (PMID 34745098)
- LCK (LCK proto-oncogene, Src family tyrosine kinase): experiment (PMID 34054812)
- NCALD (neurocalcin delta): experiment (PMID 34054812)
- PRKCQ (protein kinase C theta): experiment (PMID 34054812)
- TRAT1 (T cell receptor associated transmembrane adaptor 1): experiment (PMID 34054812)
- TRA (T cell receptor alpha locus): experiment (PMID 34054812)
- CD3D (CD3 delta subunit of T-cell receptor complex): experiment (PMID 31067475, 32060101, 34054812, 34745098, 34976204)
- CD7 (CD7 molecule): experiment (PMID 34745098)
- CD3: experiment (PMID 34421887)
- CD6 (CD6 molecule): experiment (PMID 34054812)
- CD4 (CD4 molecule): experiment (PMID 34421887)
- SH2D1A (SH2 domain containing 1A): experiment (PMID 34054812)

Cell Ontology: CL:0000084
Papers: Single-Cell Genomic Characterization Reveals the Cellular Reprogramming of the Gastric Tumor Microenvironment. Clinical cancer research : an official journal of the American Association for 2020 (PMID 32060101) | Epigenomic promoter alterations predict for benefit from immune checkpoint inhibition in metastatic gastric cancer. Annals of oncology : official journal of the European Society for Medical 2019 (PMID 30624548) | Dissecting the Single-Cell Transcriptome Network Underlying Gastric Premalignant Lesions and Early Gastric Cancer. Cell reports 2019 (PMID 31067475) | Immune Landscape of Gastric Carcinoma Tumor Microenvironment Identifies a Peritoneal Relapse Relevant Immune Signature. Frontiers in immunology 2021 (PMID 34054812) | GARP Correlates With Tumor-Infiltrating T-Cells and Predicts the Outcome of Gastric Cancer. Frontiers in immunology 2021 (PMID 34421887) | A Dynamic Transcriptome Map of Different Tissue Microenvironment Cells Identified During Gastric Cancer Development Using Single-Cell RNA Sequencing. Frontiers in immunology 2021 (PMID 34745098) | Single-cell RNA sequencing reveals a pro-invasive cancer-associated fibroblast subgroup associated with poor clinical outcomes in patients with gastric cancer. Theranostics 2022 (PMID 34976204)
